Organism: Homo sapiens
Source: Probes & Drugs

Targets (17):
- ALDH1A1 (aldehyde dehydrogenase 1 family member A1): biochemical pActivity 4.55
- ALOX15 (arachidonate 15-lipoxygenase): biochemical pActivity 4.6
- AMPC: biochemical pActivity 4.6
- CASP1 (caspase 1): biochemical pActivity 4.8
- CASP7 (caspase 7): biochemical pActivity 4.8
- GAA (alpha glucosidase): biochemical pActivity 4.43
- GLA (galactosidase alpha): biochemical pActivity 4.5
- HPGD (15-hydroxyprostaglandin dehydrogenase): biochemical pActivity 4.6
- HSD17B10 (hydroxysteroid 17-beta dehydrogenase 10): biochemical pActivity 4.55
- HTT (huntingtin): biochemical pActivity 5.05
- KDM4E (lysine demethylase 4E): biochemical pActivity 4.5
- KMT2A (lysine methyltransferase 2A): biochemical pActivity 4.15
- LEF: biochemical pActivity 5.3
- LMNA (lamin A/C): biochemical pActivity 4.65
- MAPT (microtubule associated protein tau): biochemical pActivity 4.62
- MEN1 (menin 1): biochemical pActivity 4.4
- RORC (RAR related orphan receptor C): biochemical pActivity 4.9

Compound: PD226013
